# Ameloblast

Organism: Homo sapiens
Source: Enrichr library Jensen TISSUES
Set type: genes or proteins expressed in a tissue or cell type
Resource: http://tissues.jensenlab.org/

Genes (10):
AMTN, CNNM4, ERAP2, MMP25, ODAM, S100G, SLC24A4, SLC4A4, SP6, WDR72
